very-long-chain enoyl-CoA reductase activity (GO:0102758)
Mus musculus, miEAA, GO Annotations indirect mature

microRNAs (1):
mmu-miR-34b-5p
